Gene set: base-excision repair (GO:0006284)
Species: Caenorhabditis elegans
Database: WormEnrichr library Coexpression Predicted GO Biological Process 2018
Set type: genes predicted for the term from their co-expression with genes already linked to it

Genes (166):
abi-1, acly-2, aka-1, ani-2, apc-1, aptf-3, ari-1.4, asfl-1, atx-3, C17G10.1, cas-2, cdc-25.1, cdc-48.1, cdt-2, cec-10, ced-3, cep-1, cgh-1, chin-1, chl-1, cin-4, cku-70, clk-2, coh-3, coh-4,
cpar-1, cpb-3, cpg-1, cye-1, cyp-31A2, cyp-31A3, czw-1, daf-18, dna-2, drp-1, ect-2, egg-4, egg-5, ego-1, elli-1, eri-1, exo-1, exo-3, F25G6.9, F26F2.7, F52B5.2, F52C6.3, F56D2.2, fem-3, gfat-2,
gla-3, gld-1, gld-3, glh-2, glp-1, gon-4, hat-1, hcp-1, hcp-2, hcp-4, him-1, him-17, him-3, him-6, hira-1, hop-1, hpr-17, hrde-1, hsr-9, htp-3, icp-1, ifet-1, ima-1, ima-2, ints-2,
inx-14, inx-22, isw-1, K12D12.5, kca-1, klp-19, let-99, lex-1, marc-3, mcm-10, meg-4, mel-28, met-2, mex-1, mex-5, mre-11, mrp-4, msh-2, msh-5, msh-6, mut-14, mut-7, nasp-2, nfx-1, nmy-2,
nos-1, npp-10, npp-14, npp-15, npp-21, npp-6, npp-9, ntl-2.2, oma-2, orc-1, pash-1, pgap-1, plk-1, plk-2, pold-1, polh-1, prg-1, puf-3, puf-5, puf-6, puf-8, rcor-1, rga-3, rict-1, rme-2,
rnp-8, rod-1, rpn-2, rrf-3, rtel-1, samp-1, scc-1, sep-1, sin-3, smc-4, smgl-2, snpc-1.2, spd-5, sqv-1, sqv-5, such-1, sun-1, swah-1, T24C4.5, tbc-2, tbcd-1, tdc-1, tdpt-1, tim-1, top-3A,
ufd-3, usip-1, usp28, vha-7, wago-4, wee-1.3, wrn-1, xpf-1, Y57A10A.31, zif-1, zipt-7.1, ZK973.1, ztf-8, zwl-1, zyg-11, zyg-9
